Organism: Mus musculus
Source: MSigDB 2026.2.Mm, Mammalian Phenotype Ontology

Members (17):
- Fasl (Fas ligand)
- Proc (protein C)
- Tlr4 (toll-like receptor 4)
- C3 (complement component 3)
- Spta1 (spectrin alpha, erythrocytic 1)
- Fga (fibrinogen alpha chain)
- Lgals3 (lectin, galactose binding, soluble 3)
- Nf1 (neurofibromin 1)
- Abcb4 (ATP-binding cassette, sub-family B member 4)
- Nrbf2 (nuclear receptor binding factor 2)
- Ifng (interferon gamma)
- C5ar2 (complement component 5a receptor 2)
- Fas (Fas cell surface death receptor)
- Igfbp1 (insulin-like growth factor binding protein 1)
- Nr1h4 (nuclear receptor subfamily 1, group H, member 4)
- Krt18 (keratin 18)
- Cox14 (cytochrome c oxidase assembly protein 14)

Set: MP_FOCAL_HEPATIC_NECROSIS
morphological changes resulting from one or more localized areas of pathological death of some or all liver tissue; usually due to irreversible damage
Exact source: MP:0001656
